GO term: regulation of systemic arterial blood pressure by vasopressin
Species: Mus musculus
Database: Gene Ontology annotations
Description: The regulation of blood pressure mediated by the signaling molecule vasopressin. Vasopressin is produced in the hypothalamus, and affects vasoconstriction, and renal water transport.
Identifier: GO:0001992
Synonyms: blood pressure regulation by vasopressin
Parent terms: is a regulation of systemic arterial blood pressure by hormone
Aspect: biological process
Evidence codes: IEA electronic annotation; IGI genetic interaction

Genes annotated directly (3):
- Drd5 (dopamine receptor D5): acts upstream of or within, IGI with Avpr1b PMID:12486173; IGI with Avpr1a PMID:12486173
- Avpr1a (arginine vasopressin receptor 1A): acts upstream of or within, IGI with Avpr1b PMID:12486173; IGI with Drd5 PMID:12486173 | involved in, IEA
- Avpr1b (arginine vasopressin receptor 1B): acts upstream of or within, IGI with Avpr1a PMID:12486173; IGI with Drd5 PMID:12486173 | involved in, IEA
